Disease: autosomal dominant intellectual developmental disorder 22
Species: Xenopus tropicalis
Database: Alliance of Genome Resources disease annotations
Description: An autosomal dominant intellectual developmental disorder that has material basis in an autosomal dominant mutation of the ZBTB18 gene on chromosome 1q44.
Identifier: DOID:0070052
Synonyms: autosomal dominant mental retardation 22; autosomal dominant non-syndromic intellectual disability 22; intellectual disability, autosomal dominant 22; MRD22
Parent terms: is a autosomal dominant intellectual developmental disorder; is a chromosomal deletion syndrome; is a Multiple Abnormalities
Evidence codes: IEA electronic annotation

Associated genes (1):
- zbtb18 (zinc finger and BTB domain containing 18): implicated via orthology, IEA based on ZBTB18 (Hsa)
